# adenylate cyclase regulator activity

Organism: Dictyostelium discoideum
Source: Gene Ontology annotations
Aspect: molecular function
Evidence codes: IMP mutant phenotype

Binds to and modulates the activity of adenylate cyclase.

Genes annotated directly (1):
- carB (G-protein-coupled receptor): enables, IMP (part of cellular response to cAMP) PMID:9578623

Further genes annotated to more specific terms (10):
- carA-2 (G-protein-coupled receptor)
- gefA (Ras guanine nucleotide exchange factor)
- pikB (phosphatidylinositol-4,5-diphosphate 3-kinase)
- lst8 (WD40 repeat-containing protein)
- rasC (Ras GTPase)
- piaA (cytosolic regulator of adenylate cyclase)
- rasG (Ras GTPase)
- carA-1 (G-protein-coupled receptor)
- pikA (phosphatidylinositol-4,5-diphosphate 3-kinase)
- carC (G-protein-coupled receptor)

Identifier: GO:0010854
Parent terms: is a cyclase regulator activity
Child terms with annotated genes: adenylate cyclase inhibitor activity (2); adenylate cyclase activator activity (10)
